Organism: Drosophila melanogaster
Source: Gene Ontology annotations
Aspect: molecular function
Evidence codes: IBA biological aspect of ancestor; IMP mutant phenotype; ISS sequence or structural similarity

Genes annotated directly (4):
- CG31368 (uncharacterized protein): enables, ISS
- CG8915 (uncharacterized protein): enables, ISS
- mle (maleless): enables, IMP PMID:26545078
- Prp16 (pre-mRNA processing factor 16): enables, IBA

GO term: 3'-5' RNA helicase activity
Unwinding of an RNA helix in the 3' to 5' direction, driven by ATP hydrolysis.
Identifier: GO:0034458
Synonyms: 3' to 5' RNA helicase activity; ATP-dependent 3' to 5' RNA helicase activity; ATP-dependent 3'-5' RNA helicase activity
Parent terms: is a RNA helicase activity
